Organism: Homo sapiens
Source: Harmonizome dataset HMDB Metabolites of Enzymes
Set type: metabolite
Association: protein-metabolite associations by manual literature curation
Measurement: association by literature curation

Genes (108):
RAF1, CDS2, DGKH, PRKCA, RASGRP2, LIPC, SGMS1, TRPC6, LIPG, PLPP3, DGKE, KSR2, PNLIPRP3, GAL3ST1, PRKCH, PLCZ1, PRKD3, PLCB2, PRKCZ, DAGLA, TRPC7, DGKA, PLCG1, PNPLA2, DGKG,
AKAP13, PLCE1, ARHGEF2, RASGRP1, PLCH1, ARHGEF28, PRKCE, UNC13A, CDC42BPB, PLCB4, SGMS2, PITPNM1, PCYT1A, LPL, PNLIP, PLPP2, PRKCG, CEL, ARHGAP45, TNS2, AWAT2, DGAT2, AGK, PLCD3, DGKI,
PLEKHM3, CIT, RASGRP4, LIPF, CHPT1, PLCG2, DAGLB, PNLIPRP2, CDS1, ARHGAP29, PLCB1, PRKCB, TRPC3, MOGAT1, MYO9B, PRKCQ, PRKD2, PLCD1, UNC13B, CDC42BPG, DEF8, UNC13C, PLCH2, MOGAT3, AWAT1,
PRKCI, RAPGEF2, ARAF, PGS1, DGAT1, STAC3, CDC42BPA, PRKD1, LIPE, VAV2, DGKB, KSR1, PLPP1, ROCK1, PNLIPRP1, RASSF1, PLEKHM1, DGKD, DGKK, PNPLA3, MOGAT2, PLCB3, PRKCD, CDIPT, BRAF,
ROCK2, SLC27A1, PNPLA4, VAV3, DGAT2L6, GMIP, PLCD4, DGKQ

Gene list: DG(20:0/0:0/22:4n6)
Link: http://www.hmdb.ca/metabolites/HMDB56079
